Disease: large cell carcinoma
Species: Danio rerio
Database: Alliance of Genome Resources disease annotations
Description: A carcinoma that is composed of large, monotonous rounded or overtly polygonal-shaped cells with abundant cytoplasm.
Identifier: DOID:4552
Synonyms: large cell carcinomas
Parent terms: is a carcinoma
Child terms with annotated genes: large cell neuroendocrine carcinoma (1); lung large cell carcinoma (3)
Evidence codes: IEA electronic annotation

Associated genes (4):
- prkcab (protein kinase C, alpha, b): implicated via orthology, IEA based on PRKCA (Hsa)
- met (MET proto-oncogene, receptor tyrosine kinase): implicated via orthology, IEA based on MET (Hsa)
- strap (serine/threonine kinase receptor associated protein): implicated via orthology, IEA based on STRAP (Hsa)
- prkcaa (protein kinase C, alpha, a): implicated via orthology, IEA based on PRKCA (Hsa)

Further genes annotated to more specific terms (3):
chrna5, ptpn13, slc7a5
